NADPH-iron-sulfur [2Fe-2S] protein oxidoreductase activity
Gallus gallus, Gene Ontology annotations

Catalysis of the reaction: 2 oxidized [2Fe-2S]-[protein] + NADPH = 2 reduced [2Fe-2S]-[protein] + NADP+ + H+.

Identifier: GO:0160246
Parent terms: is a oxidoreductase activity, acting on iron-sulfur proteins as donors, NAD or NADP as acceptor
Aspect: molecular function
Evidence codes: IEA electronic annotation

Genes annotated directly (1):
- NDOR1 (NADPH dependent diflavin oxidoreductase 1): enables, IEA
